Gene list: AP complex, mu/sigma subunit
Species: Homo sapiens
Database: Enrichr library InterPro Domains 2019
Set type: genes whose proteins contain a domain or belong to a family
Resource: https://www.ebi.ac.uk/interpro/

Genes (15):
AP1S2 AP3M2 AP3M1 AP3S1 COPZ2 AP3S2 AP1S3 AP2M1 COPZ1 AP4M1 AP1S1 AP1M2 AP4S1 AP2S1 ARCN1
